Disease: congenital anomalies of the kidney and urinary tract
Species: Drosophila melanogaster
Database: Alliance of Genome Resources disease annotations
Description: A urinary system disease characterized by structural malformations in the kidney and/or urinary tract containing vesicoureteral reflux.
Identifier: DOID:0080205
Synonyms: CAKUT; congenital anomalies of kidney and urinary tract; CONGENITAL ANOMALY OF KIDNEY AND URINARY TRACT; MCDK; multicystic kidney dysplasia; non-syndromic renal or urinary tract malformation
Parent terms: is a kidney disease; is a vesicoureteral reflux
Child terms with annotated genes: congenital anomalies of the kidney and urinary tract 2 (2); renal coloboma syndrome (1); ureteropelvic junction obstruction (2)
Evidence codes: IEA electronic annotation

Associated genes (3):
- nAChRalpha3 (nicotinic Acetylcholine Receptor alpha3): implicated via orthology, IEA based on CHRNA3 (Hsa)
- Hsc70-1 (Heat shock protein 70 cognate 1): implicated via orthology, IEA based on HSPA1B (Hsa)
- dpp (decapentaplegic): implicated via orthology, IEA based on BMP4 (Hsa)

Further genes annotated to more specific terms (2):
sv, Timp
